microRNA set: GO0007175 negative regulation of epidermal growth factor activated receptor activity
Species: Mus musculus
Database: miEAA, miRWalk GO mature

microRNAs (5):
- mmu-miR-758-3p
- mmu-miR-301b-3p
- mmu-miR-181b-5p
- mmu-miR-9-5p
- mmu-miR-223-3p
